mitophagy: delayed
Saccharomyces cerevisiae S288C, Saccharomyces Genome Database phenotype annotations

A form of autophagy selective for mitochondria that occurs in response to starvation, damage or during a shift in environmental conditions. The process can be further subdivided into micromitophagy, the engulfment of a cluster of mitochondria at the vacuole surface, and macromitophagy, the sequestration of individual mitochondria by a double-membrane vesicle, followed by fusion with the vacuole.

Genes whose perturbation gives this phenotype (4):
- DEP1 (Rpd3L histone deacetylase complex subunit DEP1): null, classical genetics, nitrogen starvation, delay in the mitophagy-dependent processing of Idp1-GFP in nitrogen starved cells; decreased phospha PMID:36283334; null, classical genetics, stationary, 3- to 4-fold reduction in the mitophagy-dependent processing of Idp1-GFP in early stationary phase c PMID:36283334
- SAP30 (Sap30p): null, classical genetics, nitrogen starvation, delay in the mitophagy-dependent processing of Idp1-GFP in nitrogen starved cells PMID:36283334
- UME1 (Ume1p): null, classical genetics, nitrogen starvation, delay in the mitophagy-dependent processing of Idp1-GFP in nitrogen starved cells PMID:36283334
- RPD3 (histone deacetylase RPD3): null, classical genetics, nitrogen starvation, delay in the mitophagy-dependent processing of Idp1-GFP in nitrogen starved cells PMID:36283334
